# Steroid-resistant nephrotic syndrome

Organism: Homo sapiens
Source: Human Phenotype Ontology gene annotations

A form of nephrotic syndrome that does not respond to treatment with steroid medication, defined as persistent proteinuria despite 60mg/m2 or 2mg/kg for 8 weeks, after insuring no infection or non-adherence to medication.

Genes with this phenotype in their diseases (17):
- AVIL (advillin): nephrotic syndrome, type 21 (OMIM:618594, 2/2)
- NUP93 (nucleoporin 93): nephrotic syndrome, type 12 (OMIM:616892, 7/7)
- NUP133 (nucleoporin 133): nephrotic syndrome, type 18 (OMIM:618177, 2/3)
- COQ8B (coenzyme Q8B): nephrotic syndrome, type 9 (OMIM:615573, 15/15)
- COQ6 (coenzyme Q6, monooxygenase): familial steroid-resistant nephrotic syndrome with sensorineural deafness (OMIM:614650, 11/12)
- TPRKB (TP53RK binding protein): Galloway-Mowat syndrome 5 (OMIM:617731, 2/2)
- EMP2 (epithelial membrane protein 2): nephrotic syndrome, type 10 (OMIM:615861, 1/4)
- DAAM2 (dishevelled associated activator of morphogenesis 2): nephrotic syndrome, type 24 (OMIM:619263, 4/4)
- CRB2 (crumbs cell polarity complex component 2): focal segmental glomerulosclerosis 9 (OMIM:616220, 5/5)
- KIRREL1 (kirre like nephrin family adhesion molecule 1): nephrotic syndrome, type 23 (OMIM:619201, 2/2)
- NUP85 (nucleoporin 85): nephrotic syndrome, type 17 (OMIM:618176, 4/4)
- MAGI2 (membrane associated guanylate kinase, WW and PDZ domain containing 2): nephrotic syndrome 15 (OMIM:617609, 3/3)
- SGPL1 (sphingosine-1-phosphate lyase 1): nephrotic syndrome 14 (OMIM:617575, 5/8)
- TBC1D8B (TBC1 domain family member 8B): nephrotic syndrome, type 20 (OMIM:301028, 6/6)
- NUP205 (nucleoporin 205): nephrotic syndrome, type 13 (OMIM:616893)
- NUP160 (nucleoporin 160): nephrotic syndrome, type 19 (OMIM:618178, 1/2)
- LAMA5 (laminin subunit alpha 5): nephrotic syndrome, IIa 26 (OMIM:620049, 2/6)

Identifier: HP:0012588
Synonyms: SRNS
Parent terms: is a Nephrotic syndrome
